Organism: Homo sapiens
Source: Harmonizome dataset COMPARTMENTS Experimental Protein Localization Evidence Scores
Set type: cellular component
Association: protein-cellular component associations by integrating evidence from experimental studies
Measurement: association by data aggregation

Genes (190):
TMPO, TPR, LMNB1, EMD, PCM1, RNF6, NUP153, PALB2, RAB29, SUN2, BKGD, TOR1AIP1, PCSK7, SYNE2, NUP35, SENP1, NLRP10, DHRS4, SLC2A13, TOR1A, KIAA0930, RPS6KA2, ZNF487, ZNF484, SDCBP,
ZBTB41, SLC16A3, LCORL, PROCA1, RNF5, TCHHL1, LBR, CORO1C, GPR183, GTPBP4, SLC39A10, RETREG3, FAM169A, NOPCHAP1, TRIB3, POFUT4, ANKRD45, DHX37, CAPG, ERC1, CCDC34, TBC1D22B, COPZ1, LEMD2, CMSS1,
DGKH, CSKMT, CENPT, NDUFB4, TNKS, FZR1, SAMD15, PGRMC2, STPG1, EOGT, RECQL5, CDS1, CCDC125, CREB3L4, TSPO, ARHGAP10, ZNF124, BMPR1B, ZNF521, CADM4, ZMYM2, BCO2, CYB5D2, PRPF38A, SNUPN,
INTS14, RB1CC1, MIB1, EIF2B4, ZNF749, ZBTB4, NEK1, POM121C, NUP50, TXNDC9, THAP7, ATE1, ZNF329, DNAJC2, SUMO1, RBMX2, ULBP3, DAO, CRAT, TMEM97, TENT4A, ARFGAP1, RNF157, KPNB1, TET1,
RFX7, UGT8, TMEM205, AHCTF1, MRPS14, MRPS15, HSD17B1, WDR3, KIF3C, RABAC1, C5orf22, MKRN1, CUEDC2, CERS2, TRAPPC11, AAAS, SYNE1, TBC1D19, CNKSR3, GCH1, METRN, ZC3HC1, NUP155, CCDC77, NSD2,
APEH, MARK3, ZNF213, HFE, FAM76B, DKK1, CCDC71, BRIP1, NHSL3, NUP62, GPN3, EPCAM, EPGN, SLC75A1, C2orf42, PROS1, PHF20, YBX1, AEN, EVI2B, AMPD3, ANXA5, ANXA1, DNAJB9, DNAJB2,
RCC1, ARL6IP6, CEP170, PUM2, TMX4, IL33, HSD17B10, XPO1, BRAP, PSAT1, ABHD18, C2CD2L, ZNF407, CDC14B, IL18BP, CKAP2L, CASC3, ZBTB1, MSTO1, NAV3, KRTAP25-1, SIPA1L3, MRPS23, TMEM109, NANP,
PALM3, KIAA1549, AKIRIN1, ARFGEF2, RAP1GAP2, TNRC18, BLTP3A, STARD13, ARMCX6, CEP70, IPO5, AK9, ANKRD37, MRTO4, BRDT

Gene list: endomembrane system
A collection of membranous structures involved in transport within the cell. The main components of the endomembrane system are endoplasmic reticulum, Golgi bodies, vesicles, cell membrane and nuclear envelope. Members of the endomembrane system pass materials through each other or though the use of vesicles. (Gene Ontology, GO_0012505)
